Kinase: PRKDC (protein kinase, DNA-activated, catalytic subunit)
Organism: Homo sapiens
Source: KEA3, PhosD.All library
Content: substrates predicted by PhosD

Predicted substrates (725):
MLH1, MAP3K15, CEBPE, MYC, PKN1, MRPS28, TWIST2, AURKB, DDIT3, SSB, KPNB1, ETS1, ARMC5, CSNK1A1L, STK32C, SREBF2, HMGB1, TEC, RORA, LIG3, MYLK4, IRF5, NCOA1, CHD3, PIWIL1,
H3-4, PRKCE, CCAR1, STK38L, EPAS1, RPA4, CDK4, CSNK1D, PI4K2B, YBX1, RARA, HERC2, PNKP, ASH2L, MYOD1, EIF2AK2, USP9X, THOC1, PRKCG, BATF3, ESR2, NLK, ANAPC2, EPHA2, MYO3B,
PRKD2, TFDP1, MAP3K6, COPB1, CUL5, FOXD4L6, TYRO3, NEK9, CEBPB, TP73, XRCC5, CDK19, MAP2K5, AGO1, PRKCA, PAK1, RBM15, GRK4, NABP2, PKN2, PDS5A, CDK1, CUL3, RIGI, HES1,
GATA2, AP2A1, FOSL1, GRK6, NEK8, ILK, TRADD, LARP4B, SYK, KPNA7, JUN, PCBP1, CAMK4, ATM, CHD4, SSBP1, FUBP3, SMARCA5, MDC1, HIF3A, NUAK1, ATF4, PIDD1, PAN2, SUPT3H,
H4C16, LIMK1, PSKH1, HECTD3, PIWIL2, TBK1, INSRR, CDK8, RECQL5, XPO1, PIK3C3, EPHB4, PMS2, CREB5, CASP2, CSK, TTK, RPS6KA3, IGF1R, RPS6KA2, MUSK, CSNK2A1, POLE3, GATA6, PSMC3IP,
MAFG, FLI1, MAP3K8, CUL4A, KHDRBS1, KSR2, HIPK1, SMARCAL1, STAT6, FGFR1, TNFRSF1A, PIAS1, NHEJ1, RPA2, CDK3, CDK6, FBXO6, TGFBR2, THRA, NLRP4, MRTFA, HIF1A, FANCM, CAMK2A, EFTUD2,
AP3D1, MET, RXRA, USF1, MACROH2A1, RFC1, AP1G1, RNF8, ALPK1, BARD1, XRCC1, TEX10, DDR1, TBP, BRAF, SMARCA4, BMPR1A, CILK1, CDK11A, BMAL1, RPS6KA5, ERCC3, ETS2, MOS, TNNI3K,
NOD1, RANBP9, TAOK3, TRIM27, ADAR, WAPL, SRPK3, CAMKK2, TBCD, MCM5, SGK1, TP53RK, COPS4, DHX15, ASCC1, TSSK1B, STK4, ACVRL1, MAP4K1, ERG, CHEK2, SMAD2, E2F3, PRKCZ, ELK1,
NR4A1, NFYB, TSSK6, ATF6, RIPK3, MCRS1, NGFR, MAFK, HNRNPK, BLM, FOXO3, CASP14, TESK2, H3C13, STAT2, EIF4A1, ITGB1, GSK3B, GRK7, GATA3, IRAK1, GRK2, POLL, EGFR, POLE,
CASP7, FBXO27, RPS6KA6, RAF1, PPARA, UNC45A, MAP4K2, GSK3A, CENPA, CSNK2A2, GPS1, DDX17, NFKB2, RGS6, CTDP1, NCOA3, CDK11B, PIAS4, CPNE7, YTHDC2, MAST2, ALK, DYRK1B, TYK2, MAFB,
AURKC, FOXO1, RPS6KB1, PRKACB, PLK3, DDR2, CAMK2B, CREBZF, SAFB, THRB, BACH1, ZBED4, STK33, CSNK1A1, PI4K2A, PASK, EIF2AK3, CASP9, MATK, TWIST1, CSF1R, JAK2, CDK2, SRBD1, HP1BP3,
MAP3K1, PRKCB, ABL1, SMG1, PHKG2, POLD1, MAP2K4, NPRL3, IKBKB, POLA1, TTI2, NTRK3, JAK1, BRCA1, MST1R, EPHA3, CUL7, PSMD1, IGF2BP1, PRKCQ, TSSK2, EXOSC8, CLTC, TAF6, PDIK1L,
IKBKE, STN1, SMARCAD1, DDX21, GTF2F1, IGFBP3, AURKA, RNF39, MAP3K9, PDPK1, FYN, DDX5, CUL4B, RARG, MAP3K12, TP53BP1, MAP3K2, CSE1L, EXOSC10, MAX, TRIM10, MCM2, ERBB3, PIM1, HUWE1,
DARS1, ETHE1, HSP90AA1, LRP1, POLR2D, ROR2, NR1H3, DDX54, MAP3K3, NTRK1, EIF4G3, ERCC6, AR, HNF4A, STK32B, SGK2, GATA1, TTI1, TESK1, MAPK8, SMAD7, FGR, LRRK2, EIF4A2, PTK2B,
NLRP2, TSSK3, MAPK3, TAF9, HTT, NLRP3, MOK, KDM1A, YES1, NLRP1, CFLAR, PBK, PDK1, PLK1, SRF, SUPT6H, EP400, AKT1, NFE2L2, CAMK2D, EXOSC7, BIRC2, IRF1, GTF2E2, WNK4,
CAMK2G, KAT6A, CDK9, SNRK, HIPK2, IRF7, TGFBR1, DDX23, SREBF1, PPARD, RPS6KA1, IRAK4, AMHR2, NBN, DCLK2, FLT4, ACVR1B, RPL8, RPS6KC1, CUL2, H2AX, CHUK, ERN1, DAPK1, DDX3X,
RELB, DDX1, STAT4, AP1B1, DHX30, NR2C2, APC, NR2E3, RIPK1, IRAK3, HNRNPUL1, MAPK14, ATF1, CUL9, MYOCD, STAT3, MAP4K4, PRKDC, ERBB2, TAF4, RPS2, SMAD1, TAF9B, TP53, CDK5,
INTS6, MAPK4, MAPK15, CAMKK1, MAPKAPK2, PRKCI, RYK, ELK4, PAXIP1, RIPK2, USF2, PKP3, PTK2, NPAS2, RPS3, SPSB3, NOL3, CASP6, EEF2, MAP2K2, SMARCA2, SF3B2, ANK2, PIAS2, AP2A2,
XRCC6, MAP3K14, H2AC20, NLRP12, FMNL1, HSP90AB1, LIMK2, RUNX1, ARID1A, EIF2AK1, SMAD4, TCF3, CLK2, TRIM36, VDR, PRKCD, GLB1, PARP1, TRIM39, MRPS5, FRK, HIPK4, CHD9, FBXO17, CHD8,
CHEK1, NCOA2, PRKG2, KPNA4, TOP2B, H3-3A, STK11, NFATC2, SRC, TRIP12, CREB3, SMARCC1, RAD54B, PIM2, SNRNP200, PIWIL4, PPP2R5C, SMAD3, ITK, IFI16, TNK2, RPA3, RXRG, MNDA, DAPK3,
RNASEH1, NR1I2, STK38, DCLRE1C, MAP3K11, EIF4A3, REL, LYN, HCK, PSMD11, SIM1, PPARG, H3C1, PRKAA2, E2F1, COPG1, MAP3K7, TIE1, TCF4, CDK14, NR3C1, SPIB, REV1, PSKH2, AHR,
TRRAP, CPNE1, SYMPK, HIPK3, SMARCC2, HSF1, NR2F6, HLTF, STRADA, TCFL5, CHRAC1, PDGFRB, STAT5B, DCAF1, COPS3, HSP90B1, SMARCA1, DMPK, SGK3, STAT1, PGR, AKT2, APAF1, PRKCH, PRKACA,
MCPH1, FOSL2, VRK1, TRAP1, PRKD1, RPA1, LCK, DYRK4, CHD1L, FOXP2, MAPK11, MYBBP1A, CEBPA, KPNA2, CASP8, HNRNPU, PAK6, TAL1, PA2G4, MINK1, STK36, WRN, DNTT, ARNT, DAXX,
KIF1A, SAFB2, TRIM21, H1-1, BTK, PTK6, CDK7, MAFF, GABPA, CAND1, AXL, MID1, MAPK9, AKT3, SRPK1, TRIM41, NIPBL, CSNK1E, STAT5A, TRIM7, ECT2, MED1, DHX36, RAD54L2, MRPS9,
CASP10, TP63, THAP12, ATF2, DDX19A, MAP3K5, AP2B1, FGFR3, EPHA1, MAPK7, SF3B1, COPS2, NR1H2, DDX46, CAMKV, KSR1, ATR, FOS, H2BC10, XRCC4, IRF2, IGF2BP3, MYOG, MAP2K7, RUNX2,
NUAK2, NR0B2, RGS7, CLK3, SIM2, AGO4, DHX9, EIF4G2, ANAPC10, MYLK3, MTREX, VRK2, DYRK2, EPHA4, MCM4, IRAK2, H2BC21, NR2F2, MAPK10, MYLK2, FLT3, TOE1, EHF, HERC1, GTF2F2,
CREB1, CEBPG, RELA, NCAPG, UNC45B, ARAF, NFKB1, CFB, TNK1, DVL2, RECQL, TOP2A, PPP2R1A, CEBPZ, MTOR, ASCC3, MERTK, ZAP70, BLK, MAPK1, CKAP5, NR1H4, PRKAA1, CDK18, RIF1,
APTX, NOC2L, EIF2S1, PSMD6, RPS6KL1, HDLBP, PRKX, NFE2L1, GRK5, NR5A1, EPHB1, NR3C2, FES, MAPKAPK5, PSMD4, ESR1, CAMK1G, JDP2, IRF3, BATF, CDK15, STYK1, TFAP4, PCBP2, BMX,
MRTFB, KDR, RET, H2BC14, ERBB4, RXRB, APLF, ATF3, CASP3, CTNNB1, QKI, GATA4, CUL1, PYCARD, H1-2, LIG4, NEK11, SPI1, AGO2, NR1I3, CRADD, MKNK1, TRIM49, FER, NTRK2
